Set: positive regulation of transcription from RNA polymerase II promoter (GO:0045944)
Species: Caenorhabditis elegans
Database: WormEnrichr library GO Biological Process 2018
Set type: genes annotated to a Gene Ontology biological process

Genes (96):
- apr-1 (Adenomatous polyposis coli protein;Adenomatous polyposis coli protein-related protein 1)
- ast-1 (Transcription factor ast-1)
- atf-7 (Transcription factor atf-7)
- B0336.13 (Transcription initiation factor IIA small chain homolog)
- bar-1 (Beta-catenin/armadillo-related protein 1)
- blmp-1 (B lymphocyte-induced maturation protein 1 homolog)
- brc-1 (Breast cancer type 1 susceptibility protein homolog;RING-type E3 ubiquitin transferase BRCA1)
- cbp-1 (Protein cbp-1)
- ccnk-1 (Cyclin-like domain-containing protein)
- cdc-73 (Cell division cycle protein 73)
- cdk-12 (Cyclin-dependent kinase 12)
- cdk-7 (Cyclin-dependent kinase 7)
- cdk-9 (putative cyclin-dependent kinase 9)
- ceh-49 (One cut domain family member)
- cfi-1 (AT-rich interactive domain-containing protein cfi-1)
- cic-1 (Cyclin-C)
- cit-1.1 (Cyclin-T1.1)
- cit-1.2 (Cyclin-T1.2)
- crh-1 (CREB homolog crh-1)
- crtc-1 (CREB-regulated transcription coactivator 1 homolog)
- cyh-1 (Cyclin-H)
- daf-1 (Cell surface receptor daf-1)
- daf-16 (Forkhead box protein O)
- daf-19 (RFX-like transcription factor daf-19)
- daf-4 (Cell surface receptor daf-4;Serine/threonine-protein kinase receptor;receptor protein serine/threonine kinase)
- daf-7 (Dauer larva development regulatory growth factor daf-7)
- daf-8 (Smad protein daf-8)
- dbl-1 (Protein dbl-1)
- dop-3 (Dopamine receptor 3)
- drap-1 (Transcription factor CBF/NF-Y/archaeal histone domain-containing protein)
- dro-1 (Protein Dr1)
- egl-13 (HMG box domain-containing protein;Transcription factor egl-13)
- egl-38 (Paired box protein 5 homolog)
- egl-5 (Homeobox protein egl-5)
- elc-1 (Elongin-C)
- elc-2 (Elongin-C)
- elt-1 (GATA-type domain-containing protein;Transcription factor elt-1)
- elt-2 (Transcription factor elt-2)
- elt-3 (Transcription factor elt-3)
- end-1 (GATA-type domain-containing protein)
- erl-1 (Erlin)
- F36F2.1 (Actin-binding Rho-activating protein)
- fax-1 (Nuclear hormone receptor family member fax-1)
- fkh-2 (Forkhead box protein fkh-2)
- glp-1 (glp-1/Notch intracellular domain)
- gtf-2A2 (Transcription initiation factor IIA subunit 2)
- gtf-2F2 (General transcription factor IIF subunit 2)
- ham-1 (Stork-head box protein ham-1)
- hda-1 (Histone deacetylase 1)
- his-26 (Histone H4)
- hlh-30 (Helix-loop-helix protein 30)
- hlh-34 (Helix-loop-helix 34)
- hmg-1.2 (High mobility group protein 1.2)
- hmp-2 (Armadillo/beta-catenin-like repeat protein;Beta-catenin-like protein hmp-2)
- hsf-1 (Heat shock transcription factor hsf-1)
- isw-1 (Chromatin-remodeling complex ATPase chain isw-1)
- lag-1 (Suppressor of hairless protein homolog)
- ldb-1 (LIM domain-binding protein 1;LIM interaction domain-containing protein)
- leo-1 (RNA polymerase-associated protein LEO1)
- lex-1 (Tat-binding homolog 7)
- lim-6 (LIM/homeobox protein lim-6)
- lsy-12 (Histone acetyltransferase lsy-12)
- mec-3 (Mechanosensory protein 3)
- mef-2 (MEF2 transcription factor homolog)
- mrg-1 (Mortality factor related protein 1)
- mys-1 (Histone acetyltransferase Tip60 homolog)
- mys-2 (Histone acetyltransferase)
- mys-4 (Histone acetyltransferase)
- nfi-1 (Nuclear factor I family protein)
- nhr-80 (Nuclear hormone receptor family member nhr-80)
- nhr-85 (Nuclear hormone receptor family member nhr-85)
- nipi-3 (Protein nipi-3)
- nsy-1 (Mitogen-activated protein kinase kinase kinase nsy-1;mitogen-activated protein kinase kinase kinase)
- pha-4 (Defective pharyngeal development protein 4)
- pmk-1 (Mitogen-activated protein kinase pmk-1)
- pros-1 (Homeobox protein prospero homolog 1)
- rhgf-2 (DH domain-containing protein)
- sbp-1 (Processed sterol regulatory element binding protein sbp-1)
- sea-1 (T-box transcription factor 18)
- sel-8 (Protein lag-3)
- sex-1 (Steroid hormone receptor family member cnr14)
- spt-16 (FACT complex subunit spt-16)
- sptf-3 (Specificity protein transcription factor 3)
- T13F2.2 (Putative RNA polymerase II transcriptional coactivator)
- tag-243 (Costars domain-containing protein)
- tax-2 (Cyclic nucleotide-binding domain-containing protein)
- tax-4 (Cyclic nucleotide-gated channel)
- tbx-35 (T-box transcription factor tbx-35)
- ttx-1 (Homeobox protein ttx-1)
- ttx-3 (LIM/homeobox protein ttx-3)
- unc-3 (Transcription factor unc-3)
- unc-86 (Transcription factor unc-86)
- wrm-1 (Armadillo repeat-containing protein wrm-1)
- Y56A3A.28 (C2H2-type domain-containing protein)
- yap-1 (Yes-associated protein homolog 1)
- ZK973.9 (SS18 N-terminal domain-containing protein)
